sv (shaven)
Drosophila melanogaster, TFLink, small-scale evidence

Targets (2):
- Crys (Crystallin): electrophoretic mobility shift assay [REDfly]; PMID 20965965, 19718746; electrophoretic mobility shift assay [REDfly]; PMID 20965965, 19718746
- rho (rhomboid): electrophoretic mobility shift assay [REDfly]; PMID 22438572, 20965965
